Organism: Danio rerio
Source: Gene Ontology annotations
Aspect: molecular function
Evidence codes: IBA biological aspect of ancestor; IEA electronic annotation

Genes annotated directly (1):
- pgd: enables, IEA; IBA

GO term: phosphogluconate dehydrogenase (decarboxylating) activity
Catalysis of the reaction: 6-phospho-D-gluconate + NADP+ = D-ribulose 5-phosphate + CO2 + NADPH + H+.
Identifier: GO:0004616
Parent terms: is a oxidoreductase activity, acting on the CH-OH group of donors, NAD or NADP as acceptor
